Transcription factor: Aebp2 (AE binding protein 2)
Organism: Mus musculus
Source: TFLink, small- and large-scale evidence

Targets (1111):
4930447C04Rik, 5730596B20Rik, 8030441M13Rik, 9430015G10Rik, A230052G05Rik, A530084C06Rik, A930004D18Rik, Abhd13, Abhd16a, Abhd18, Acaca, Acan, Acp1, Acp6, Acsf3, Actb, Actg1, Actn2, Actr3, Adad2, Adam33, Adgrb1, Adora1, Adprs, Adra1d,
Aebp2, Afap1, Agbl5, Agpat1, Agtpbp1, Aifm1, Ajap1, Ak5, Akap11, Alas1, Alcam, Aldh16a1, Alkal2, Alkbh1, Ambra1, Amdhd2, Anapc16, Ang, Ankrd24, Ankrd26, Ankrd63, Anks1b, Anp32a, Anxa2r2, Ap2a1,
Ap4b1, Araf, Arhgdia, Arid3c, Ark2c, Armc6, Armc8, Arpc1a, Arrdc4, Arsi, Arsk, Arx, Asb15, Ascc1, Ascl1, Asic1, Asic4, Asnsd1, Asxl3, Atad3a, Atp2a3, Atp5f1b, Atp6v0d1, AU040320, Aurka,
B3galt6, B4gat1, Bad, Bag6, Bahcc1, Banp, Barhl2, Barx2, BC049762, Bcan, Bcas2, Bcas3, Bccip, Bcl11a, Bcor, Bdnf, Bhlhe22, Bhlhe40, Bhlhe41, Bicc1, Bin1, Bmal1, Bmi1, Bmp6, Bmp7,
Bop1, Bpnt1, C2cd5, C8g, Ca10, Cabin1, Cacna1c, Cacna1e, Cacnb2, Cacnb3, Cacng4, Calm1, Calm2, Calm3, Caln1, Camsap2, Carf, Casp2, Cbln1, Cbln2, Cby1, Cc2d1b, Ccdc12, Ccdc127, Ccdc163,
Ccdc171, Ccdc43, Ccdc59, Ccdc85c, Ccdc92, Cchcr1, Ccnd2, Ccnjl, Cct7, Cct8, Cdc20b, Cdc42bpa, Cdh11, Cdk12, Cdr2, Cdt1, Cdx2, Cep104, Cep192, Cep57l1, Cep85, Cep89, Cep95, Cfap97, Cgas,
Chchd6, Chchd7, Chp1, Chrm3, Chsy1, Chuk, Cilk1, Cip2a, Cisd1, Cited1, Ckap5, Clcc1, Cldn7, Clgn, Clk4, Cmss1, Cnmd, Cnot8, Cntfr, Cog2, Cog6, Col13a1, Col14a1, Col27a1, Comp,
Coq7, Cox19, Cplane1, Cpsf4, Crabp1, Crhr1, Cryba2, Csk, Csmd2, Ctbp1, Ctdspl, Ctnna3, Cyp26a1, Dab2ip, Daglb, Dbr1, Dclre1b, Dcp1a, Dcp1b, Dctn5, Dctn6, Ddn, Ddx39b, Ddx55, Ddx56,
Denr, Dffb, Dgcr8, Dhx37, Disp2, Disp3, Dlx1, Dlx2, Dlx5, Dmrt3, Dnaja4, Dnajc22, Dpf2, Dph1, Dpy30, Drc10, Dtd2, Dtwd1, Dtx4, Dync2h1, Dzip3, E030030I06Rik, E130114P18Rik, Ebf1, Ebf3,
Echdc1, Eef1a1, Efcab11, Efcab7, Efcc1, Efna3, Egf, Egfem1, Egr2, Ehmt1, Eid2, Eif2ak3, Eif2b3, Eif4a2, Elavl2, Elf4, Elfn1, Emc10, Emx2, En1, Entpd1, Epha7, Eps15l1, Erbb4, Ercc2,
Eri3, Esrrb, Esrrg, Eva1c, Exd1, Exoc2, Exoc8, Exog, Extl3, Eya2, Faah, Faap24, Fadd, Fam151b, Fam217b, Fam220a, Fam222b, Fam227a, Fam227b, Fam78a, Fan1, Farsb, Fastkd3, Fau, Fbn1,
Fbxl3, Fbxo31, Fbxo42, Fbxw5, Fdft1, Fev, Fezf1, Ffar4, Fgf13, Fgf16, Fgf9, Fgfr1op2, Fhl2, Fhod3, Fignl2, Fip1l1, Fkbp8, Fkbpl, Flad1, Fli1, Flrt2, Flt1, Fmc1, Fnbp4, Fosl2,
Foxa2, Foxb1, Foxc1, Foxg1, Foxi3, Foxj3, Foxk2, Foxl1, Foxp1, Foxp2, Frg2f1, Fuca2, Fxr2, Fyco1, Fzd6, Gabbr2, Gabpb2, Gabra1, Gabra4, Gad1, Galnt16, Gapvd1, Garin5a, Gata2, Gata3,
Gata3os, Gbe1, Gcfc2, Gdnf, Gdpd1, Gfra1, Ginm1, Gins3, Gls, Gltp, Glul, Gm266, Gm26920, Gm28230, Gm3411, Gm42878, Gm43517, Gm43720, Gm5447, Gm7008, Gm9945, Gm9955, Gmcl1, Gnal, Gnas,
Gnaz, Gne, Golga1, Golt1b, Gpat3, Gpc2, Gpr137, Gpr176, Gpr19, Gramd1b, Grb10, Grid1, Grin2b, Grm8, Gsc, Gscdt, Gsx1, Gsx2, Gtf2a1, Gtf3c6, Guk1, Gxylt1, H2-T5, H2ac11, H2ac13,
H2ac15, H2ac22, H2ac23, H2ac4, H2ac6, H2ac7, H2ac8, H2bc1, H2bc22, H2bc7, H3c2, H4c1, Hand2, Hapln2, Haspin, Haus6, Hcn4, Hdgf, Heatr5a, Hemk2, Herc4, Hes2, Hexd, Hhat, Hic1,
Hint3, Hipk2, Hist1h2ap, Hlcs, Hmga2, Hmgcs1, Hmx2, Hnf1b, Hnrnpu, Hoxa1, Hoxa10, Hoxa11, Hoxa2, Hoxa5, Hoxb13, Hoxb2, Hoxb4, Hoxb6, Hoxb7, Hoxb8, Hoxc11, Hoxc4, Hoxc5, Hoxc6, Hoxc8,
Hoxc9, Hoxd12, Hoxd13, Hoxd3, Hoxd4, Hoxd8, Hp1bp3, Hrk, Hs6st2, Hsd17b4, Hsf1, Hsf2bp, Hspa4l, Htr4, Hydin, Ifnz, Ifrd1, Igf2, Igfbp2, Igfbp4, Igfbp5, Ikzf2, Ilf2, Inafm2, Inhbb,
Insyn1, Ints2, Ints3, Iqank1, Iqsec1, Irx2, Irx3, Irx5, Isl1, Isl2, Itgb3bp, Itpk1, Jam3, Jarid2, Jazf1, Jmjd4, Kat14, Kat6a, Katnb1, Kbtbd11, Kcna2, Kcnd3, Kcng2, Kcnk9, Kcnma1,
Kcnmb4, Kdm3a, Kdm8, Kif3a, Kifap3, Kifc5b, Klf10, Klf4, Klhdc10, Klhdc4, Klhl22, Klhl35, Kmt2a, Kmt5c, Knl1, Kras, Krt18, Kxd1, Lamc2, Lamtor3, Large2, Lca5, Lef1, Lhx1, Lhx2,
Lhx3, Lhx6, Lhx8, Lhx9, Lig4, Lingo2, Lipg, Lpcat1, Lpcat4, Lrfn5, Lrp12, Lrp2, Lrrc27, Lsm12, Lsm4, Lsm5, Lsm7, Lss, Lta4h, Ly6h, Macrod2, Macroh2a2, Man1b1, Man1c1, Map2k2,
Map2k7, Mapkapk5, Marchf8, Matcap1, Mboat2, Mdga2, Mecom, Med16, Med4, Meis1, Meis2, Mepce, Mettl13, Mettl22, Mettl25, Mettl26, Mfsd11, Micos10, Micu2, Mid1, Mink1, Mkx, Mlh3, Mlst8, Mmaa,
Mmachc, Mmadhc, Mms22l, Mnx1, Mob1a, Mocs2, Mok, Mrm2, Mrpl12, Mrpl17, Mrpl20, Mrpl32, Mrpl39, Mrpl44, Mrpl45, Mrpl49, Mrpl9, Mrps15, Mrps23, Mrps24, Mrs2, Msl2, Msx1, Mtfmt, Mthfd1,
Mthfsd, Mtln, Mtmr2, Mtrr, Mttp, Mxi1, Mynn, Mypop, Naa12, Naa35, Nadk, Nalf1, Nanp, Nat8l, Naxd, Nbea, Ncan, Ncdn, Ndnf, Ndufa5, Ndufa7, Ndufaf8, Ndufs7, Negr1, Nelfcd,
Nell1, Neto1, Neurl1a, Neurod2, Neurog1, Nfat5, Nfatc2, Nfix, Nfkb2, Ninl, Nipal2, Nkiras1, Nktr, Nkx1-1, Nkx1-2, Nkx2-1, Nkx2-2, Nkx2-4, Nlgn1, Nlk, Nol4, Nol4l, Nop58, Nos1ap, Npas2,
Npm1, Npy, Nr1h2, Nr2f1, Nr2f2, Nr3c2, Nr4a2, Nr4a3, Nr5a1, Nrn1, Nrxn1, Nt5c2, Nt5e, Nt5m, Ntn3, Ntng1, Ntng2, Ntrk3, Nudt1, Nxph1, Odc1, Ogfod3, Opa1, Os9, Osbpl9,
Ostm1, Otop1, Otp, Otx1, Ovol1, Ovol2, P4ha1, Pabir1, Paip2, Paip2b, Palb2, Papolb, Paqr9, Park7, Parp6, Pax1, Pax2, Pax5, Pax6, Pax7, Pcdh10, Pcdh19, Pcdh7, Pcdhac2, Pcgf1,
Pcif1, Pcmtd2, Pdcd5, Pde10a, Pde8a, Pdgfra, Pdk2, Pdlim2, Pds5b, Pdzrn3, Pear1, Pet117, Pex1, Pex10, Pex14, Pex16, Pex3, Pfdn4, Pgam1, Pgap1, Phox2b, Pih1d1, Pitx2, Pkd2l2, Pkdcc,
Pknox2, Plag1, Plcb4, Plekhg2, Plekhj1, Pms2, Poc1b, Poc5, Podn, Podxl, Pola2, Polg, Polg2, Polh, Poli, Polr2j, Polr3gl, Polrmt, Pomgnt1, Pomt1, Pon2, Pop7, Popdc1, Pou2f1, Pou4f1,
Ppfia1, Ppil4, Ppp1cb, Ppp1r8, Ppp6r3, Pradc1, Prdm1, Prdm13, Prdm6, Prdm8, Prdx1, Preb, Prkaca, Prkg2, Prmt2, Prmt5, Prok2, Prox1, Prr11, Prrg4, Prxl2a, Psap, Psma1, Psma2, Psma4,
Psmb3, Psmd3, Psmd5, Psmg4, Ptbp1, Ptcd1, Ptger4, Ptgr2, Pth1r, Ptk2, Ptp4a1, Ptpn5, Pts, Puf60, Purg, Qrich1, Qrsl1, Rab11a, Rab35, Rab3gap2, Rab40c, Rabgap1l, Rad54l, Raf1, Ranbp9,
Rap1gds1, Rasal2, Rasd2, Rasef, Rasgef1b, Rasgrf1, Rbm12b2, Rbm27, Rbm46, Rbm48, Rbsn, Rcc1, Recql, Reln, Rere, Retreg3, Rev3l, Rfx1, Rgma, Rgs6, Rgs7, Rimkla, Rnase4, Rnf157, Rnf17,
Rnf212, Rnf227, Rnf26, Rnf38, Rnf5, Rock1, Rpl15, Rpl18, Rpl22, Rpl26, Rpl27a, Rpl29, Rpl3, Rpl34, Rpl4, Rpl5, Rps10, Rps14, Rps15, Rps19, Rps28, Rps6, Rps6kb1, Rpusd4, Rraga,
Rsrc1, Rtn4ip1, Rtn4rl2, Rufy3, Runx2, Rusc2, Rwdd1, Ryr3, S100pbp, Sacm1l, Sae1, Safb, Safb2, Samd5, Sars1, Satb1, Satb2, Schip1, Scn4b, Scp2, Sdcbp, Sdf4, Sdha, Sdhaf4, Sdk2,
Selenoi, Sema4c, Serf1, Sesn1, Setd5, Sf3a2, Sfmbt2, Sgk1, Sgk3, Sgpp2, Sh3yl1, Shc4, Shfl, Shisa3, Shisa6, Shox2, Shprh, Sim1, Sir2l1, Six1, Ska2, Skic3, Skida1, Skor1, Skor2,
Slc1a2, Slc24a4, Slc25a42, Slc30a3, Slc31a2, Slc35b3, Slc35d1, Slc39a3, Slc41a2, Slc5a8, Slc68a2, Slc7a10, Slirp, Slit2, Slu7, Slx4, Smap1, Smap2, Smarca5, Smarcc2, Smarcd3, Smc5, Smdt1, Smg9, Smyd2,
Snai2, Snap47, Snph, Snrk, Snrpa1, Snrpb2, Snx12, Snx18, Snx4, Sorcs3, Sos1, Sox1, Sox17, Sox30, Sox6, Sp6, Spag16, Spata18, Spc25, Sphk1, Sphk2, Sppl2b, Sprtn, Spryd3, Srd5a2,
Srfbp1, Srp19, Srrm1, Srsf2, Srsf7, Ssbp1, Sstr1, Stag3, Stk31, Stx12, Stx7, Sugp2, Sumf2, Susd4, Syt5, T, Tada2a, Taf3, Taf4, Taf5l, Tal1, Taok3, Tardbp, Tars2, Tbc1d1,
Tbc1d14, Tbc1d24, Tbc1d32, Tbc1d7, Tbkbp1, Tbr1, Tbrg1, Tbx15, Tbx18, Tbx3, Tbx5, Tcf19, Tctn3, Tdg, Tenm3, Tent2, Tent5a, Tepsin, Tex14, Tex15, Tex2, Tfap2c, Tfcp2, Tfdp1, Thap12,
Thg1l, Thoc2l, Thop1, Thrb, Tia1, Tifa, Timm21, Tlx2, Tlx3, Tmbim4, Tmbim6, Tmco1, Tmed4, Tmem106b, Tmem106c, Tmem11, Tmem120b, Tmem132b, Tmem132e, Tmem170b, Tmem178b, Tmem183a, Tmem38b, Tmem59l, Tmx3,
Tnfrsf8, Tnfrsf9, Tox2, Tpcn1, Tpk1, Tpm1, Traf2, Tram1, Trank1, Trappc3, Treml4, Trhde, Tril, Trim44, Trmt10a, Tsen15, Tsga10, Tspan5, Ttc23, Ttc39d, Tti2, Tuba1b, Tubd1, Tubg1, Tulp1,
Twist1, Txnip, Txnl4a, U2af2, U2surp, Uba2, Ubb, Ube3c, Ubr4, Uggt2, Unc45b, Unc5c, Unc79, Ung, Upf1, Urb2, Urgcp, Uros, Usp31, Utp20, Vamp4, Vapb, Vax1, Vax2, Vdac3,
Vgll2, Vps13d, Vps28, Vps36, Vps72, Vwa5b2, Vwc2, Wars1, Wbp4, Wdfy1, Wdr12, Wdr25, Wdr4, Wdr43, Wnk2, Wnk4, Wnt10a, Wnt10b, Wnt11, Wnt2b, Wnt5a, Wnt7b, Wrn, Xpo1, Xpo5,
Yars1, Yars2, Yeats4, Zbbx, Zbtb16, Zbtb37, Zbtb41, Zbtb7b, Zbtb7c, Zc3h14, Zc3h8, Zc3hav1, Zcchc14, Zdhhc21, Zdhhc23, Zeb2, Zfhx3, Zfp105, Zfp2, Zfp217, Zfp219, Zfp280d, Zfp467, Zfp532, Zfp536,
Zfp566, Zfp664, Zfp707, Zfp740, Zhx2, Zic1, Zic4, Zkscan16, Znhit3, Zwilch, Zzz3
